# thyroid primordium

Organism: Homo sapiens
Source: Harmonizome dataset TISSUES Text-mining Tissue Protein Expression Evidence Scores
Set type: tissue
Association: protein-tissue associations from automated text-mining of biomedical literature
Measurement: association by text-mining

In embryology, organ or tissue in its earliest recognizable stage of development. As, for example, the thyroid primordium. (BRENDA Tissue and Enzyme Source Ontology, BTO_0004709)

Genes (34):
- HHEX (hematopoietically expressed homeobox)
- NKX2-1 (NK2 homeobox 1)
- FOXE1 (forkhead box E1)
- HOXC5 (homeobox C5)
- HOXD8 (homeobox D8)
- HOXD3 (homeobox D3)
- ELSPBP1 (epididymal sperm binding protein 1)
- HOXA4 (homeobox A4)
- PAX8 (paired box 8)
- MNX1 (motor neuron and pancreas homeobox 1)
- FGF8 (fibroblast growth factor 8)
- CDH4 (cadherin 4)
- TBX1 (T-box transcription factor 1)
- FRS2 (fibroblast growth factor receptor substrate 2)
- SHH (sonic hedgehog signaling molecule)
- UBA52 (ubiquitin A-52 residue ribosomal protein fusion product 1)
- UBB (ubiquitin B)
- EPHB3 (EPH receptor B3)
- EPHA4 (EPH receptor A4)
- MYB (MYB proto-oncogene, transcription factor)
- FGF4 (fibroblast growth factor 4)
- TG (thyroglobulin)
- JAG1 (jagged canonical Notch ligand 1)
- MMP8 (matrix metallopeptidase 8)
- FGF1 (fibroblast growth factor 1)
- TPO (thyroid peroxidase)
- PAX2 (paired box 2)
- NOTCH1 (notch receptor 1)
- FGFR2 (fibroblast growth factor receptor 2)
- CDH2 (cadherin 2)
- NGFR (nerve growth factor receptor)
- PTPN11 (protein tyrosine phosphatase non-receptor type 11)
- CHGA (chromogranin A)
- TTR (transthyretin)
